Organism: Drosophila melanogaster
Source: Alliance of Genome Resources disease annotations
Evidence codes: IEA electronic annotation

Associated genes (2):
- Lpt (Lost PHDs of trr): implicated via orthology, IEA based on KMT2C (Hsa)
- trr (trithorax-related): implicated, CEC (P{TRiP.HMS01019}unspecified) PMID:29069077

Disease: Kleefstra syndrome 2
A Kleefstra syndrome that is characterized by delayed psychomotor development, variable intellectual disability, and mild dysmorphic features and has material basis in heterozygous mutation in the KMT2C gene on chromosome 7q36.
Identifier: DOID:0080598
Synonyms: KLEFS2; KMT2C-RELATED CONDITION; KMT2C-RELATED DISORDERS; KMT2C-RELATED NDD
Parent terms: is a autosomal dominant disease; is a Kleefstra syndrome; is a Musculoskeletal Abnormalities
